Organism: Homo sapiens
Source: Enrichr library DisGeNET
Set type: genes associated with a disease
Resource: https://www.disgenet.org

Genes (43):
IL17RD, OR10A4, HBA1, AP5Z1, IL17RE, MST1, VCL, CD34, HBZ, MSMB, ALK, TERT, FCGR2C, HBG2, CSF3, HBB, FCGR2B, CD36, ANXA7, SCD, APOL1, SLC16A1, HP, TPM3, ADI1,
RN7SL263P, IL10, IGHG3, HBS1L, HBA2, TMPRSS13, PSMA5, MYB, F5, CAT, APOE, LMLN, VCAM1, MYH9, FCGR2A, ABO, HBFQTL2, NOS2

Gene list: Sickle Cell Trait
